iModulon: Galactose iModulon
Species: Streptococcus pyogenes
Database: iModulonDB, dataset modulome
Category: Uncharacterized
Method: independent component analysis of an RNA expression compendium
Expression variance explained: 2.72%

Member genes:
- SP5448_02540: PTS galactose transporter subunit IIA [Carbohydrate transport and metabolism]
- SP5448_02545: PTS fructose transporter subunit IIB [Carbohydrate transport and metabolism]
- gatC_2 (SP5448_02550): PTS galactitol transporter subunit IIC [Carbohydrate transport and metabolism]
- lacA_1 (SP5448_02555): galactose-6-phosphate isomerase [Carbohydrate transport and metabolism]
- rpiB_1 (SP5448_02560): galactose-6-phosphate isomerase [Carbohydrate transport and metabolism]
- lacC_1 (SP5448_02565): tagatose-6-phosphate kinase [Coenzyme transport and metabolism]
- lacD_1 (SP5448_02570): tagatose-bisphosphate aldolase [Carbohydrate transport and metabolism]
- lctO (SP5448_07805): lactate oxidase [Energy production and conversion]
- yceD (SP5448_08100): DNA-binding protein [Transcription]
